UNKL
Homo sapiens, miEAA, miRTarBase mature

microRNAs (27):
hsa-miR-8084, hsa-miR-208a-5p, hsa-miR-6513-3p, hsa-miR-557, hsa-miR-4668-3p, hsa-miR-3978, hsa-miR-4325, hsa-miR-4280, hsa-miR-129-5p, hsa-miR-125b-5p, hsa-miR-615-3p, hsa-miR-153-3p, hsa-miR-93-5p, hsa-miR-8055, hsa-miR-5571-3p, hsa-miR-148a-3p, hsa-miR-4282, hsa-miR-507, hsa-miR-548c-3p, hsa-miR-6124, hsa-miR-4495, hsa-miR-7703, hsa-miR-208b-5p, hsa-miR-324-5p, hsa-miR-3148,
hsa-miR-6807-5p, hsa-miR-448
